Transcription factor: HSFY2 (heat shock transcription factor Y-linked 2)
Species: Homo sapiens
Database: ChEA3 tissue library, other lower GI
Content: genes co-expressed with the factor in samples of this tissue

Co-expressed genes (300):
TRGV3, RBMY2TP, SLC25A24P1, GS1-600G8.4, CEACAM20, ENPP7P3, AC096579.13, PPP1R2P1, ANTXRLP1, PDZK1P1, AC025263.3, RP11-586K12.13, ENPP7P7, TRBV27, RP11-15B24.3, AKR1C8, NBPF5P, ANTXRL, RP11-84A14.6, CYP4F23P, VENTXP6, CTXN2, BMS1P7, CPLX3, AC007228.8,
CTD-2547E10.6, RP11-481L19.3, MOXD2P, TRGV1, LRRC77P, BP-2171C21.2, ST3GAL1P1, TRGV4, OR8B1P, API5P2, CH17-478G19.2, RP11-481L19.2, RP11-690I21.3, RP11-343C2.9, KRT89P, RP11-403I13.9, RP11-440I14.4, MRPS6P2, GPR79P, RP11-23J9.6, PFN1P3, ATXN3L, NBPF4, RP11-403I13.4, OR5BK1P,
TMEM247, RP5-1059H15.1, AC130709.1, RP11-123K3.4, RP11-141C7.5, RP11-1223D19.2, PTMAP4, PKD1L3, RP11-69H7.2, FAM187B2P, HMGN2P47, RP11-885B4.2, SULT1A3, DEFB109B, RP11-382B18.5, LILRP2, UBE2L2, TRBV11-1, OR10Y1P, AC010642.2, RPL23AP1, FAM74A3, XX-FW81066F1.2, RP11-100G15.12, RP11-345F18.1,
BMS1P21, IMPA1P1, NBPF7P, PGBD4P3, RBMY2EP, RP11-12A20.11, AC073464.7, SERPINA15P, RP11-505K9.4, RP1-172N19.1, ENPP7P2, HMGN2P20, ZBTB32, RP11-303G3.6, RP11-157L3.6, NBPF6, NIPA2P1, ZBTB45P1, HCG27, SLC6A21P, AC090958.5, SNX18P26, LY6L, MALL, HCG22,
CTC-250P20.2, PFN1P4, SPTLC1P1, HMGN2P28, CCDC196, RP11-508N22.9, PFN1P9, CCDC179, RP13-210D15.9, ENPP7P4, AC114737.3, SLC25A24P2, OR5BT1P, TRGV5, RP11-529I21.2, MYH1, RP5-937E21.8, GLUD1P6, UOX, RP11-141C7.2, RP11-402G3.5, RP11-474N8.9, IFNWP19, RP11-128B16.5, DEFB109D,
AC213203.1, PHB1P8, CTD-2134P3.2, PAGE5, C5orf67, AC027682.1, AP002884.2, RP11-64D22.5, RP3-465N24.5, RP11-756A22.7, OOSP1, ZNF705EP, RP4-614O4.11, HNRNPA1P7, RP11-433C9.3, NME2P1, RP11-741G21.1, MYADML2, OR5BA1P, BTG1P1, RP11-262H14.11, RPL23AP18, STRIP1, FADS2B, BMS1P3,
AC005779.2, RNY4P13, CD99P1, RP11-83J16.3, ALPP, FAM25A, AP1B1P1, GOLGA8M, CDRT15, RP11-536C10.20, AP005242.1, RP11-495P10.9, FAM238A, RP11-23J9.7, RP11-77K12.5, RP11-369J21.13, FBP2, RP11-454P7.3, XKR7, FOXD3, RP11-236F9.2, PRSS51, RP11-50E11.2, MT1CP, AC010547.9,
HNRNPA1P9, TRBV11-3, RP11-214K3.25, SEC16B, PARP4P3, RP11-368M16.7, RP11-550I24.3, AC144568.4, RP11-392E22.5, AC093724.2, ACTN3, PCBP2P1, HNRNPA1P17, OR2A1, FMO2, MGAM2, RPL23AP51, RPS21P4, SIGLEC6, CTC-479C5.6, HMGN2P27, AC243587.1, HMGN2P5, HNRNPA1P62, PPP2R2D,
IL36RN, ESRRAP2, AC007283.4, RP11-250H24.2, AF213884.1, UBE2L4, RP5-875O13.7, PTCHD3P1, SNX18P2, XXBAC-BPG181B23.6, CTC-295J13.3, RBBP4P2, ACSM4, FAM27B, NLRP3P1, TRGV2, RP11-478C6.2, OR8T1P, ABCB1, RP11-576N17.3, PFN1P6, SVIL2P, RP11-58C22.1, GS1-259H13.13, RP11-55J15.2,
HMGN2P35, RPL23AP11, CYP4F25P, RP11-212P7.1, NUP210P3, LMAN1L, IDSP1, AC055876.1, KRTAP5-2, RP11-574E24.3, MED28P7, SMURF2P1, PDXDC1, RP11-403P17.5, PCBP2, OR52H2P, FAM25G, RP5-875O13.6, RPS9P1, KCNJ10, VPS11, PRAC2, IGHVII-44-2, OR2U1P, SPDYE18,
PIK3R6, AP003419.11, ACKR5, FIGNL2, CSPG4P13, RP11-1281K21.2, CHRNB2, RP11-495P10.10, RP11-98L12.2, PGAM2, CTD-2313N18.7, OR2A42, BMS1P2, MT1DP, ZNF839P1, AF011889.5, OR52V1P, TMEM238L, RP11-23J9.3, PPP1R2, UBE2Q2P6, AC073135.8, CICP6, SIGLEC22P, IGKJ2,
DNMT3L, PFN1P10, RP11-723O4.3, RP11-848G14.2, CRHBP, RP11-193F5.4, RP11-453E17.3, CALR4P, HNRNPA3P7, RP11-72I2.1, SIGLEC17P, IL9R, TRGV8, SMIM2, RP11-404P21.9, TLX1, CTD-2012B7.1, AC007389.1, SMIM35, RP11-215A19.2, RPL7P60, NBPF22P, HNRNPA1P33, IFITM4P, AGAP13P
